Organism: Drosophila melanogaster
Source: Alliance of Genome Resources curated wild-type expression

Genes expressed here (8):
- GABA-B-R2 (metabotropic GABA-B receptor subtype 2): (adult stage, in situ reporter) PMID:22361394; (adult stage, immunohistochemistry) PMID:22361394
- ple (pale): (adult stage, immunohistochemistry) PMID:28632130
- VGlut (Vesicular glutamate transporter): (adult stage, in situ reporter) PMID:22361394
- Gad1 (Glutamic acid decarboxylase 1): (adult stage, immunohistochemistry) PMID:22361394
- 5-HT1B (5-hydroxytryptamine (serotonin) receptor 1B): (adult stage, in situ reporter) PMID:22361394
- ChAT (Choline acetyltransferase): (adult stage, immunohistochemistry) PMID:28632130
- mGluR (metabotropic Glutamate Receptor): (adult stage, immunohistochemistry) PMID:22361394
- 5-HT7 (5-hydroxytryptamine (serotonin) receptor 7): (adult stage, in situ reporter) PMID:22361394

Structure: ellipsoid body outer posterior domain
Concentric subdivision of the ellipsoid body that lies posteriorly, distal to the canal (Omoto et al., 2018). It contains the arborization of R6 ring neurons (Omoto et al., 2018).
Identifier: FBbt:00007554
Synonyms: EBop
Parent terms: is a ellipsoid body layer
